Set: PMC2844056__F6
Species: Homo sapiens
Database: Harmonizome dataset PFOCR Pathway Figure Associations 2024
Description: Insulin receptor cascade was uniquely up regulated in ER- cells when treated with AA (Pathway Figure Optical Character Recognition, )
Study: PMC2844056
Link: https://pfocr.wikipathways.org/figures/PMC2844056__F6.html
Set type: pathway
Association: protein-pathway associations extracted from figures in published literature
Measurement: association by literature curation

Genes (19):
- ADIPOQ (adiponectin, C1Q and collagen domain containing)
- CSF3R (colony stimulating factor 3 receptor)
- ESR2 (estrogen receptor 2)
- HAS2 (hyaluronan synthase 2)
- IL4 (interleukin 4)
- IRF4 (interferon regulatory factor 4)
- KHDRBS1 (KH RNA binding domain containing, signal transduction associated 1)
- LIFR (LIF receptor subunit alpha)
- LOX (lysyl oxidase)
- LTA (lymphotoxin alpha)
- LTB (lymphotoxin beta)
- NR3C1 (nuclear receptor subfamily 3 group C member 1)
- NTF3 (neurotrophin 3)
- RCAN1 (regulator of calcineurin 1)
- SMAD4 (SMAD family member 4)
- SPIB (Spi-B transcription factor)
- TRAF4 (TNF receptor associated factor 4)
- VEGFA (vascular endothelial growth factor A)
- VPREB1 (V-set pre-B cell surrogate light chain 1)
